Set: nr5a1
Organism: Homo sapiens
Source: Harmonizome dataset GeneRIF Biological Term Annotations
Set type: biological term
Association: gene-biological term associations from literature-supported statements describing functions of genes
Measurement: association by literature curation
nuclear receptor subfamily 5, group A, member 1. The protein encoded by this gene is a transcriptional activator involved in sex determination. The encoded protein binds DNA as a monomer. Defects in this gene are a cause of XY sex reversal with or without adrenal failure as well as adrenocortical insufficiency without ovarian defect. [provided by RefSeq, Jul 2008] (NCBI Entrez Gene Database, 2516)

Genes (13):
CFAP92, MAMLD1, PIN1, TEAD4, ADAMTS6, SOX15, SRY, NR5A1, HK2, PRKCD, JOSD1, ANGPT2, ARHGAP1
